# protein K63-linked deubiquitination

Organism: Danio rerio
Source: Gene Ontology annotations
Aspect: biological process
Evidence codes: IBA biological aspect of ancestor; IEA electronic annotation; ISS sequence or structural similarity

A protein deubiquitination process in which a K63-linked ubiquitin chain, i.e. a polymer of ubiquitin formed by linkages between lysine residues at position 63 of the ubiquitin monomers, is removed from a protein.

Genes annotated directly (2):
- cyld2 (cylindromatosis (turban tumor syndrome) 2): involved in, IBA
- cyldl (cylindromatosis (turban tumor syndrome), like): involved in, IBA

Genes annotated directly: involved in, IEA (5):
- brcc3 (BRCA1/BRCA2-containing complex, subunit 3)
- otud4 (OTU deubiquitinase 4)
- stambpa (STAM binding protein a)
- stambpb (STAM binding protein b)
- stambpl1 (STAM binding protein-like 1)

Genes annotated directly: involved in, ISS (7):
otud5a, spata2, usp13, usp20, usp33, yod1, zranb1b

Identifier: GO:0070536
Parent terms: is a protein deubiquitination
